heparan sulfate proteoglycan catabolic process
Pseudomonas aeruginosa PAO1, Gene Ontology annotations

The chemical reactions and pathways resulting in the breakdown of heparan sulfate proteoglycans, which consist of a core protein linked to a heparan sulfate glycosaminoglycan. The heparan sulfate chain is composed of the repeating disaccharide unit beta-(1,4)-N-acetyl-D-glucosamine-alpha-(1,4)-hexuronic acid, the former being either sulfated or deacetylated on its amino group as well as sulfated on one of its hydroxyl groups, and the latter being a mixture of sulfated and nonsulfated D-glucuronic and L-iduronic acids.

Identifier: GO:0030200
Synonyms: heparan sulfate proteoglycan breakdown; heparan sulfate proteoglycan catabolism; heparan sulfate proteoglycan degradation; heparan sulphate proteoglycan catabolic process; heparan sulphate proteoglycan catabolism
Parent terms: is a proteoglycan catabolic process; is a heparan sulfate proteoglycan metabolic process
Aspect: biological process
Evidence codes: IBA biological aspect of ancestor

Genes annotated directly (2):
- PA0924 (hypothetical protein): involved in, IBA
- PA1115 (hypothetical protein): involved in, IBA
